Organism: Homo sapiens
Source: Harmonizome dataset CCLE Cell Line Gene Mutation Profiles
Set type: cell line
Association: gene-cell line associations by mutation of gene in cell line
Measurement: gene mutation by hybrid capture sequencing

Genes (108):
AAK1 ACOXL ACVR1C ADAM28 ADAMTSL3 ADGRG4 AKAP12 ALPK1 AMER1 ARID1A AURKC CACNB2 CAMK2A CDK13 CHL1 CLTCL1 COQ8B CREBBP CUBN CXCL12 DGKB DNAH8 EDN1 EGF EPHA6
EPHB6 ETV1 FANCC FGFR3 FLI1 FMN2 FN1 FOXP1 GLG1 GRIA3 GRK1 GRK7 GSK3B GUCY2C HIPK4 IL17RD ILK INSR KMT2C LAMA1 LRRK1 MAML2 MAML3 MAP2K1 MAP3K1
MAP3K14 MAP3K21 MAP4K5 MAPK11 MAX MCL1 MCM4 MEF2A MTCL1 MYH1 MYH10 MYH9 MYLK NACA NCAM1 NOTCH1 NOTCH4 NPR1 NPRL2 NR1H2 NR3C1 OBSCN OLFM4 PAX3 PAX5
PDGFRA PDZRN4 PGR PIK3C2G PPM1E PRKCI PRKDC PTPRC RAPGEF2 RBPJ RECQL4 ROBO2 ROS1 RPS6KL1 SMO STARD3 STK25 STK31 STRADA SYK TACC3 TAF1 TEC TGFB2 TGS1
TP53 TPR TRPS1 TTN UBR5 VCPIP1 VEGFC ZNF423

Gene set: HUH7
HuH-7 is a well differentiated hepatocyte derived cellular carcinoma cell line that was originally taken from a liver tumor in a 57-year-old Japanese male in 1982. The line was established by Nakabayshi, H. and Sato, J. HuH-7 is an immortal cell line of epithelial-like tumorigenic cells. It usually grow in 2D monolayers. (Experimental Factor Ontology, EFO_0005384)
